Methemoglobinemia
Homo sapiens, DisGeNET, curated associations

UMLS: C0025637
Class: Disease or Syndrome

Associated genes (4):
- CYB5R3 (cytochrome b5 reductase 3): score 0.70; CTD, GENOMICS_ENGLAND; 2 papers
- HBB (hemoglobin subunit beta): score 0.31; CTD; 1 papers
- CYP1A2 (cytochrome P450 family 1 subfamily A member 2): score 0.30; CTD; 1 papers
- HBA1 (hemoglobin subunit alpha 1): score 0.30; CTD; 1 papers
